Organism: Xenopus laevis
Source: Gene Ontology annotations
Aspect: molecular function
Evidence codes: IEA electronic annotation

Genes annotated directly (1):
- hoga1.L: enables, IEA

GO term: (R,S)-4-hydroxy-2-oxoglutarate aldolase activity
Catalysis of the reaction: 4-hydroxy-2-oxoglutarate = pyruvate + glyoxylate. Can act on both the (4R) and the (4S) enantiomers of 4-hydroxy-2-oxoglutarate.
Identifier: GO:0008700
Synonyms: 2-keto-4-hydroxyglutarate aldolase activity
Parent terms: is a oxo-acid-lyase activity
